TNFRSF10A (Homo sapiens): relations recorded in curated interaction databases

TNFRSF10A interacts with AARS2 (IntAct/BioGRID) [PMID 30833792]; ABCD4 (IntAct/BioGRID) [PMID 28514442]; ACAA2 (IntAct/BioGRID) [PMID 30833792]; ACVR1 (IntAct/BioGRID) [PMID 28514442]; ACVR2A (IntAct/BioGRID) [PMID 28514442]; ADCY6 (BioGRID) [PMID 33961781]; ALDH18A1 (IntAct/BioGRID) [PMID 30833792]; ALDH2 (IntAct/BioGRID) [PMID 30833792]; ALDH3B1 (IntAct/BioGRID) [PMID 28514442]; APEX1 (BioGRID) [PMID 28986522]; APOA1 (IntAct) [PMID 33845483]; ARAP1 (IntAct) [PMID 18165900]; ATG9A (IntAct/BioGRID) [PMID 28514442]; ATP11A (BioGRID) [PMID 33961781]; BCL10 (BioGRID/HPRD) [PMID 10400625]; BMPR1A (IntAct/BioGRID) [PMID 28514442, 33961781]; BTK (HPRD) [PMID 15007095]; BTN2A1 (BioGRID) [PMID 33961781]; BTN2A2 (IntAct/BioGRID) [PMID 28514442]; C3orf52 (BioGRID) [PMID 33961781]; CARNMT1 (IntAct/BioGRID) [PMID 28514442, 33961781]; CASP10 (IntAct/BioGRID/HPRD) [PMID 9325248, 19427028]; CASP8 (IntAct/BioGRID/HPRD) [PMID 9325248, 10894160, 12218097, 15280356, 15388581, 17047155 and 10 more]; CBL (BioGRID) [PMID 19932172]; CCDC107 (BioGRID) [PMID 33961781].
TNFRSF10A interacts with CD320 (IntAct/BioGRID) [PMID 28514442, 33961781]; CD4 (HPRD) [PMID 7650480]; CD44 (IntAct/BioGRID) [PMID 30833792]; CD70 (BioGRID) [PMID 33961781]; CDC42 (BioGRID) [PMID 31871319]; CDC6 (IntAct/BioGRID) [PMID 28514442]; CDK1 (IntAct/BioGRID) [PMID 30833792]; CFLAR (IntAct/BioGRID/HPRD) [PMID 9325248, 19343040, 19427028, 23142077, 27321185]; CLCN7 (BioGRID) [PMID 33961781]; COL2A1 (HPRD) [PMID 9811967]; COQ8A (IntAct/BioGRID) [PMID 30833792]; COX4I1 (IntAct/BioGRID) [PMID 30833792]; CPVL (IntAct/BioGRID) [PMID 30833792]; CUL3 (IntAct/BioGRID) [PMID 19427028, 23142077]; DAP3 (BioGRID/HPRD) [PMID 11376335]; DDRGK1 (IntAct/BioGRID) [PMID 28514442]; DYNLL1 (IntAct/BioGRID) [PMID 30833792]; ERMP1 (IntAct/BioGRID) [PMID 28514442, 33961781]; FADD (IntAct/BioGRID/HPRD) [PMID 9430227, 10894160, 15280356, 15388581, 19427028, 21785459 and 6 more]; FBXO11 (IntAct/BioGRID) [PMID 28514442, 33961781]; FGFR3 (BioGRID) [PMID 33961781]; FGFR4 (IntAct/BioGRID) [PMID 28514442]; GALK1 (IntAct/BioGRID) [PMID 30833792]; GATD3 (IntAct/BioGRID) [PMID 30833792]; GFM2 (IntAct/BioGRID) [PMID 30833792].
TNFRSF10A interacts with GPRC5B (BioGRID) [PMID 33961781]; GYG2 (BioGRID) [PMID 33961781]; HDHD5 (IntAct/BioGRID) [PMID 30833792]; HLA-DQA1 (BioGRID) [PMID 33961781]; IARS2 (IntAct/BioGRID) [PMID 30833792]; IDH3B (IntAct/BioGRID) [PMID 30833792]; IFNAR1 (IntAct/BioGRID) [PMID 28514442]; IL4R (IntAct/BioGRID) [PMID 28514442]; KCNT2 (IntAct/BioGRID) [PMID 28514442]; LAPTM4B (IntAct/BioGRID) [PMID 28514442]; LGALS3BP (IntAct/BioGRID) [PMID 30833792]; LRP10 (IntAct/BioGRID) [PMID 28514442, 33961781]; LRRC47 (IntAct/BioGRID) [PMID 30833792]; LSM12 (IntAct/BioGRID) [PMID 30833792]; LSS (IntAct/BioGRID) [PMID 28514442, 33961781]; MADD (HPRD) [PMID 15208670]; MAP1LC3B2 (IntAct/BioGRID) [PMID 28514442]; MARCHF1 (BioGRID) [PMID 23300075]; MARCHF8 (BioGRID) [PMID 23300075]; MCRIP1 (IntAct/BioGRID) [PMID 30833792]; MFAP3 (IntAct/BioGRID) [PMID 28514442, 33961781]; MOAP1 (BIND/HPRD) [PMID 15949439]; MPP1 (BioGRID) [PMID 33961781]; MTHFD1L (IntAct/BioGRID) [PMID 30833792]; NAP1L4 (IntAct/BioGRID) [PMID 30833792].
TNFRSF10A interacts with NDFIP1 (BioGRID) [PMID 33961781]; NDUFA5 (IntAct/BioGRID) [PMID 30833792]; NDUFAF4 (IntAct/BioGRID) [PMID 30833792]; NDUFS2 (IntAct/BioGRID) [PMID 30833792]; NUBPL (IntAct/BioGRID) [PMID 30833792]; NUDT19 (IntAct/BioGRID) [PMID 30833792]; OTUD7B (IntAct) [PMID 19427028]; PARK7 (IntAct) [PMID 21785459]; PCDHB3 (BioGRID) [PMID 33961781]; PI4K2A (IntAct/BioGRID) [PMID 28514442]; PIGH (BioGRID) [PMID 33961781]; PLEKHB2 (BioGRID) [PMID 33961781]; PPP1R15B (IntAct/BioGRID) [PMID 28514442, 33961781]; PRMT5 (IntAct/BioGRID) [PMID 30833792]; PTPRD (BioGRID) [PMID 33961781]; PYCR1 (IntAct) [PMID 30833792]; PYCR2 (IntAct/BioGRID) [PMID 30833792]; RAB9A (BioGRID) [PMID 33961781]; RAC1 (BioGRID) [PMID 31871319]; RAC2 (BioGRID) [PMID 31871319]; RAC3 (BioGRID) [PMID 31871319]; RASSF1 (BIND/HPRD) [PMID 15949439]; RELT (BioGRID) [PMID 33961781]; RHOA (BioGRID) [PMID 31871319]; RHOB (BioGRID) [PMID 31871319].
TNFRSF10A interacts with RHOC (BioGRID) [PMID 31871319]; RHOD (BioGRID) [PMID 31871319]; RHOF (BioGRID) [PMID 31871319]; RHOG (BioGRID) [PMID 31871319]; RHOH (BioGRID) [PMID 31871319]; RHOJ (BioGRID) [PMID 31871319]; RHOQ (BioGRID) [PMID 31871319]; RHOT2 (IntAct/BioGRID) [PMID 30833792]; RHOU (BioGRID) [PMID 31871319]; RIPK1 (HPRD) [PMID 9430227]; RND2 (BioGRID) [PMID 31871319]; RNF149 (IntAct/BioGRID) [PMID 28514442]; S100A10 (IntAct/BioGRID) [PMID 28514442]; SDCBP (IntAct/BioGRID) [PMID 28514442, 33961781]; SLC12A4 (IntAct/BioGRID) [PMID 28514442, 33961781]; SLC4A7 (BioGRID) [PMID 33961781]; SPRTN (BioGRID) [PMID 33961781]; SQSTM1 (IntAct/BioGRID) [PMID 19427028]; ST7L (IntAct/BioGRID) [PMID 28514442]; STEAP3 (BioGRID) [PMID 33961781]; SUCLA2 (IntAct/BioGRID) [PMID 30833792]; TBRG4 (IntAct/BioGRID) [PMID 30833792]; TGFBR2 (BioGRID) [PMID 33961781]; TMEM214 (BioGRID) [PMID 33961781]; TMEM94 (IntAct/BioGRID) [PMID 28514442].
TNFRSF10A interacts with TNFAIP3 (BioGRID) [PMID 29274253]; TNFRSF10B (IntAct/BioGRID/HPRD) [PMID 9430228, 10894160, 15388581, 19427028, 28514442, 29795330 and 1 more]; TNFRSF10D (HPRD) [PMID 16319225]; TNFSF10 (IntAct/BioGRID/HPRD) [PMID 9082980, 10549288, 10894160, 19427028, 20103630]; TNFSF9 (BioGRID) [PMID 33961781]; TRADD (BioGRID/HPRD) [PMID 9430227]; TRAF2 (BioGRID) [PMID 23142077]; TRAP1 (IntAct/BioGRID) [PMID 30833792]; TRIM25 (BioGRID) [PMID 29117863]; TUFM (IntAct/BioGRID) [PMID 30833792]; UBB (IntAct/BioGRID) [PMID 28514442, 33961781]; UBL4A (IntAct/BioGRID) [PMID 30833792]; UBR5 (IntAct/BioGRID) [PMID 30833792]; UGCG (IntAct/BioGRID) [PMID 28514442, 33961781]; WDR77 (IntAct/BioGRID) [PMID 30833792]; YWHAG (IntAct/BioGRID) [PMID 30833792].